# PMC3853418-1756-8935-6-34-S3.pdf-16-ZNF419 ZNF419

Organism: Homo sapiens
Source: Enrichr library Rummagene transcription factors
Set type: gene sets mined from supplementary tables of open-access papers
Resource: https://rummagene.com/

Genes (42):
- ADD1 (adducin 1)
- ARMCX5-GPRASP2 (ARMCX5-GPRASP2 readthrough)
- C2CD2 (C2 calcium dependent domain containing 2)
- CDK19 (cyclin dependent kinase 19)
- CDK2AP2 (cyclin dependent kinase 2 associated protein 2)
- CLDN1 (claudin 1)
- DLC1 (DLC1 Rho GTPase activating protein)
- DPY19L1 (dpy-19 like C-mannosyltransferase 1)
- EIF3F (eukaryotic translation initiation factor 3 subunit F)
- EZR (ezrin)
- GPRASP2 (G protein-coupled receptor associated sorting protein 2)
- GRSF1 (G-rich RNA sequence binding factor 1)
- GTPBP6 (GTP binding protein 6)
- HMGN1 (high mobility group nucleosome binding domain 1)
- INAVA (innate immunity activator)
- INCENP (inner centromere protein)
- KCTD14 (potassium channel tetramerization domain containing 14)
- L3HYPDH (trans-L-3-hydroxyproline dehydratase)
- MAL2 (mal, T cell differentiation protein 2)
- OVOL2 (ovo like zinc finger 2)
- PBX2 (PBX homeobox 2)
- PCDHB5 (protocadherin beta 5)
- PHF10 (PHD finger protein 10)
- PISD (phosphatidylserine decarboxylase)
- PNMA2 (PNMA family member 2)
- PPP1R21 (protein phosphatase 1 regulatory subunit 21)
- RAB17 (RAB17, member RAS oncogene family)
- RHEB (Ras homolog, mTORC1 binding)
- RHOG (ras homolog family member G)
- RNF144B (ring finger protein 144B)
- RRAS (RAS related)
- RYBP (RING1 and YY1 binding protein)
- RYK (receptor like tyrosine kinase)
- SAV1 (salvador family WW domain containing protein 1)
- SNX5 (sorting nexin 5)
- SOWAHA (sosondowah ankyrin repeat domain family member A)
- STAU2 (staufen double-stranded RNA binding protein 2)
- SYPL1 (synaptophysin like 1)
- TNFAIP3 (TNF alpha induced protein 3)
- UBE2H (ubiquitin conjugating enzyme E2 H)
- UBE2J1 (ubiquitin conjugating enzyme E2 J1)
- WARS2 (tryptophanyl tRNA synthetase 2, mitochondrial)

Study: PMC3853418
